Organism: Homo sapiens
Source: miEAA, miRPathDB Reactome mature

microRNAs (26):
- hsa-miR-1825
- hsa-miR-22-3p
- hsa-miR-16-5p
- hsa-miR-6507-3p
- hsa-miR-1911-5p
- hsa-miR-92a-1-5p
- hsa-miR-423-3p
- hsa-miR-186-5p
- hsa-miR-483-3p
- hsa-miR-96-3p
- hsa-miR-149-5p
- hsa-miR-885-5p
- hsa-miR-216b-5p
- hsa-miR-550a-3p
- hsa-miR-548b-3p
- hsa-miR-92a-3p
- hsa-miR-193b-3p
- hsa-miR-371b-3p
- hsa-miR-200c-5p
- hsa-miR-125a-5p
- hsa-miR-3977
- hsa-miR-6822-5p
- hsa-miR-6750-5p
- hsa-miR-215-5p
- hsa-miR-192-5p
- hsa-miR-148a-3p

microRNA set: Mitotic Prometaphase
